Cell type: Progenitor cells, Pancreas
Species: Mus musculus
Database: singleCellBase
Subtypes: Multipotent or bipotent progenitors
Papers: TrxG Complex Catalytic and Non-catalytic Activity Play Distinct Roles in Pancreas Progenitor Specification and Differentiation
Tissue: Pancreas

Markers, PMID 31412250 (14):
- Cdh1 (cadherin 1)
- Cpa1 (carboxypeptidase A1, pancreatic)
- Ctrb1 (chymotrypsinogen B1)
- Gcg (glucagon)
- Ins2 (insulin II)
- Myc (Myc proto-oncogene, bHLH transcription factor)
- Neurod1 (neurogenic differentiation 1)
- Neurog3 (neurogenin 3)
- Nr5a2 (nuclear receptor subfamily 5, group A, member 2)
- Pdx1 (pancreatic and duodenal homeobox 1)
- Pnliprp1 (pancreatic lipase related protein 1)
- Ptf1a (pancreas specific transcription factor, 1a)
- Sox9 (SRY (sex determining region Y)-box 9)
- Sst (somatostatin)
